HMOX2
Homo sapiens, Harmonizome dataset Pathway Commons Protein-Protein Interactions

heme oxygenase 2. Heme oxygenase, an essential enzyme in heme catabolism, cleaves heme to form biliverdin, which is subsequently converted to bilirubin by biliverdin reductase, and carbon monoxide, a putative neurotransmitter. Heme oxygenase activity is induced by its substrate heme and by various nonheme substances. Heme oxygenase occurs as 2 isozymes, an inducible heme oxygenase-1 and a constitutive heme oxygenase-2. HMOX1 and HMOX2 belong to the heme oxygenase family. Several alternatively spliced transcript variants encoding three different isoforms have been found for this gene. [provided by RefSeq, Oct 2013] (NCBI Entrez Gene Database, 3163)

Link: http://www.ncbi.nlm.nih.gov/gene/3163
Set type: interacting protein
Association: protein-protein associations from low-throughput or high-throughput protein-protein interaction data
Measurement: association by data aggregation

Genes (64):
- A2M (alpha-2-macroglobulin)
- ACADSB (acyl-CoA dehydrogenase short/branched chain)
- APP (amyloid beta precursor protein)
- ATAD1 (ATPase family AAA domain containing 1)
- ATP5F1B (ATP synthase F1 subunit beta)
- BLOC1S2 (biogenesis of lysosomal organelles complex 1 subunit 2)
- CAMK2G (calcium/calmodulin dependent protein kinase II gamma)
- CDK1 (cyclin dependent kinase 1)
- CEBPZ (CCAAT enhancer binding protein zeta)
- CEP126 (centrosomal protein 126)
- COPS6 (COP9 signalosome subunit 6)
- CSE1L (chromosome segregation 1 like)
- CSNK2A1 (casein kinase 2 alpha 1)
- DMWD (DM1 locus, WD repeat containing)
- DOCK7 (dedicator of cytokinesis 7)
- EEF1G (eukaryotic translation elongation factor 1 gamma)
- EIF3C (eukaryotic translation initiation factor 3 subunit C)
- FKBP8 (FKBP prolyl isomerase 8)
- GCN1 (GCN1 activator of EIF2AK4)
- GIT1 (GIT ArfGAP 1)
- GPRASP1 (G protein-coupled receptor associated sorting protein 1)
- HAP1 (huntingtin associated protein 1)
- HERC2 (HECT and RLD domain containing E3 ubiquitin protein ligase 2)
- HNF4A (hepatocyte nuclear factor 4 alpha)
- IMMT (inner membrane mitochondrial protein)
- INPP5K (inositol polyphosphate-5-phosphatase K)
- ITFG1 (integrin alpha FG-GAP repeat containing 1)
- KCNMA1 (potassium calcium-activated channel subfamily M alpha 1)
- LRIF1 (ligand dependent nuclear receptor interacting factor 1)
- LRPPRC (leucine rich pentatricopeptide repeat containing)
- MDM2 (MDM2 proto-oncogene)
- MED31 (mediator complex subunit 31)
- NDUFS2 (NADH:ubiquinone oxidoreductase core subunit S2)
- NEURL4 (neuralized E3 ubiquitin protein ligase 4)
- NKRF (NFKB repressing factor)
- NR3C1 (nuclear receptor subfamily 3 group C member 1)
- NUP160 (nucleoporin 160)
- PARK7 (Parkinsonism associated deglycase)
- PDHA1 (pyruvate dehydrogenase E1 subunit alpha 1)
- PLXNB2 (plexin B2)
- PYGL (glycogen phosphorylase L)
- RBBP4 (RB binding protein 4, chromatin remodeling factor)
- RIF1 (replication timing regulatory factor 1)
- SAAL1 (serum amyloid A like 1)
- SEC61A1 (SEC61 translocon subunit alpha 1)
- SEC61A2 (SEC61 translocon subunit alpha 2)
- SETDB1 (SET domain bifurcated histone lysine methyltransferase 1)
- SHC1 (SHC adaptor protein 1)
- SKA2 (spindle and kinetochore associated complex subunit 2)
- SLC1A5 (solute carrier family 1 member 5)
- SNX5 (sorting nexin 5)
- SNX7 (sorting nexin 7)
- SPNS1 (SPNS lysolipid transporter 1, lysophospholipid)
- SRPRB (SRP receptor subunit beta)
- SUCLG2 (succinate-CoA ligase GDP-forming subunit beta)
- TMEM33 (transmembrane protein 33)
- TNPO3 (transportin 3)
- TRIM21 (tripartite motif containing 21)
- UBC (ubiquitin C)
- UNC45A (unc-45 myosin chaperone A)
- USP19 (ubiquitin specific peptidase 19)
- VOPP1 (VOPP1 WW domain binding protein)
- ZFP28 (ZFP28 zinc finger protein)
- ZNF746 (zinc finger protein 746)
